peptide 2-hydroxyisobutyryltransferase activity
Rattus norvegicus, Gene Ontology annotations

Catalysis of the reaction: 2-hydroxyisobutyryl-CoA + lysine in peptide = CoA + N-2-hydroxyisobutyryl-lysine-peptide.

Identifier: GO:0106226
Parent terms: is a acyltransferase activity, transferring groups other than amino-acyl groups
Aspect: molecular function
Evidence codes: IEA electronic annotation; ISO sequence orthology; ISS sequence or structural similarity

Genes annotated directly (2):
- Ep300 (EP300 lysine acetyltransferase): enables, ISO
- Kat5 (lysine acetyltransferase 5): enables, ISS; IEA; ISO
